Organism: Homo sapiens
Source: DISEASES (Jensen lab), knowledge channel; confidence from 1 to 5

Genes annotated directly (1):
- SEMG1 (semenogelin 1): confidence 4, AmyCo

Term: Senile Seminal Vesicle Amyloidosis
Identifier: AmyCo:73
